Retinoic acid syndrome
Homo sapiens, Enrichr library DisGeNET

Set type: genes associated with a disease
Resource: https://www.disgenet.org

Genes (19):
PDGFRB, NCF1, CXCL8, BCR, BCRP3, WDR26, AHR, IL1B, CSF3, ATN1, TGM2, CYP1A2, PECAM1, CCL5, THBD, HMGB1, ICAM1, CD34, CXCL2
